BL8473 (MADD)
Homo sapiens, Harmonizome dataset NURSA Protein Complexes

Set type: protein complex
Association: protein-protein complex associations by identification of protein in complex recovered using IP-MS
Measurement: protein complex by immuno-precipitation followed by mass spectrometry

Genes (163):
ACTG1, ACTG2, ACTL6A, AHNAK, ALYREF, C4B, CBFA2T2, CCAR2, CCT2, CCT6A, CKAP5, CLASP1, CLPP, CNOT1, CNOT11, CPSF6, CTTNBP2NL, DCD, DDX17, DDX39A, DDX3X, DDX3Y, DDX46, DDX5, DNM2,
DNM3, DSP, DYNC1H1, EEF1A1, EEF1A2, EEF1G, EFTUD2, EIF2B4, EIF4A2, EIF4A3, ELAVL1, EPS15L1, FHL3, FIGNL1, FIP1L1, FLACC1, FLNA, GAPVD1, GATAD2B, GCN1, GTF2I, HCFC1, HNRNPH1, HNRNPK, HNRNPM,
HNRNPU, HSP90AB1, HSPA1B, HSPA1L, HSPA2, HSPA5, HSPA6, HSPA8, HSPB1, IQGAP1, KHDRBS1, KIF14, KIF23, KIF2C, KIFC1, LMNA, LMNB2, MAD1L1, MADD, MAP4K4, MAPK8IP3, MATR3, MID1IP1, MOB4, MSH2,
MSH6, NAT10, NDRG1, NOLC1, NSF, NUCLEOLIN, NUDT16L1, NUDT21, NUMA1, PARP1, PCBP1, PCBP2, PDCD10, PFKM, PFKP, POLDIP3, PPP1CB, PPP1R12A, PPP1R12C, PPP2CB, PPP2R1A, PPP2R1B, PRPF8, PSMC6, PUF60,
RACGAP1, RAI14, RANGAP1, RASSF10, RBM15, RBM25, RFC2, RFC3, RFC4, RIF1, RPL7, RPL8, RPLP0, RPS4Y1, RUVBL1, RUVBL2, SEMG1, SEMG2, SEPTIN9, SF3A1, SF3B1, SF3B3, SFPQ, SMARCC2, SMC3,
SNRNP200, SNRPA1, SPAG9, SRRM2, STK24, STK25, STRIP1, STRIP2, STRN, STRN3, STRN4, TARDBP, TCOF1, TK1, TOP1, TOP2A, TP53BP1, TPR, TRIM28, TRIM9, TRIOBP, TRIP12, TUBA1C, TUBA3E, TUBB,
TUBB2A, TUBB4B, TUBB6, TUBB7P, TUBGCP6, TXLNB, U2AF1, USP39, VIM, XPO1, XRCC1, ZNF106, ZNF155
